Organism: Mus musculus
Source: Mouse Genome Informatics, Mammalian Phenotype annotations of single-gene genotypes

Genes whose perturbation gives this phenotype (7):
- Chuk (conserved helix-loop-helix ubiquitous kinase): Chuk<tm1Mka>/Chuk<tm1Mka> PMID:10195896
- Ift172 (intraflagellar transport 172): Ift172<avc1>/Ift172<avc1> PMID:21653639
- Nog (noggin): Nog<tm1Amc>/Nog<tm1Amc> PMID:17260385
- Pbx1 (pre B cell leukemia homeobox 1): Pbx1<em1Dunw>/Pbx1<em1Dunw> PMID:31625560
- Rab25 (RAB25, member RAS oncogene family): Rab25<tm1Jrgo>/Rab25<tm1Jrgo> PMID:20197623
- Ripk4 (receptor-interacting serine-threonine kinase 4): Ripk4<tm1Pmh>/Ripk4<tm1Pmh> PMID:12194825
- Sox2 (SRY (sex determining region Y)-box 2): Sox2<tm1Lpev>/Sox2<tm2Lpev> PMID:17522155

Phenotype: esophageal atresia
congenital blockage or absence of the lumen of the esophagus
Identifier: MP:0003276
Synonyms: oesophageal atresia
Parent terms: is a abnormal esophagus morphology
